# TG(20:0/20:5(5Z,8Z,11Z,14Z,17Z)/22:5(7Z,10Z,13Z,16Z,19Z))

Organism: Homo sapiens
Source: Harmonizome dataset HMDB Metabolites of Enzymes
Set type: metabolite
Association: protein-metabolite associations by manual literature curation
Measurement: association by literature curation

Genes (34):
CPT2 P4HB LIPE PNLIPRP2 APOC3 LPL PNLIPRP1 MOGAT2 PLB1 CES1 APOB CETP CPT1B MOGAT1 APOA5 SLC27A1 DGAT1 PNLIP APOA4 LIPC PNPLA3 MGLL LIPG PNPLA4 APOA1
DGAT2 MOGAT3 CEL CPT1A CD36 APOE MTTP LIPA LIPF

Link: http://www.hmdb.ca/metabolites/HMDB46176
